Relations of Homo sapiens NOX5 in curated interaction databases, through Pathway Commons

NOX5 interacts with CALM1 (IntAct) [PMID 17346712]; CALM2 (IntAct) [PMID 17346712]; CALM3 (IntAct) [PMID 17346712]; DDRGK1 (IntAct/BioGRID) [PMID 28514442]; GUCY1B1 (IntAct/BioGRID) [PMID 28514442, 33961781]; HSP90AA1 (BioGRID) [PMID 23023377]; HSPA4 (BioGRID) [PMID 23023377]; HSPA8 (IntAct/BioGRID) [PMID 28514442, 33961781]; MTHFR (IntAct/BioGRID) [PMID 28514442, 33961781]; PDP2 (IntAct/BioGRID) [PMID 28514442, 33961781]; PRKAR1B (IntAct/BioGRID) [PMID 28514442, 33961781]; RNASEH2A (BioGRID) [PMID 33961781]; STIP1 (IntAct/BioGRID) [PMID 28514442, 33961781]; STUB1 (BioGRID) [PMID 23023377]; TTC4 (IntAct/BioGRID) [PMID 28514442, 33961781]; UBE2I (BioGRID) [PMID 21527745].